Organism: Caenorhabditis elegans
Source: Gene Ontology annotations
Aspect: cellular component
Evidence codes: IBA biological aspect of ancestor; IEA electronic annotation; ISS sequence or structural similarity

Genes annotated directly (2):
- drsh-1 (Ribonuclease 3): part of, IBA; ISS PMID:15531879
- pash-1 (DRBM domain-containing protein): part of, IEA; IBA; ISS PMID:15531879

GO term: microprocessor complex
A protein complex that binds to heme and to pri-miRNAs, and is required for the formation of a pre-microRNA (pre-miRNA), the initial step of microRNA (miRNA) biogenesis. The complex is composed of the double-stranded-RNA-specific RNase Drosha (also called RNASEN) and the RNA-binding protein DGCR8 (heme-free or heme-bound forms). Within the complex, DGCR8 function as a molecular anchor necessary for the recognition of pri-miRNA at dsRNA-ssRNA junction and directs RNASEN/Drosha to cleave the 3' and 5' strands of a stem-loop to release hairpin-shaped pre-miRNAs.
Identifier: GO:0070877
Parent terms: is a nuclear protein-containing complex; is a ribonuclease III complex
